Organism: Homo sapiens
Source: Harmonizome dataset COMPARTMENTS Text-mining Protein Localization Evidence Scores
Set type: cellular component
Association: protein-cellular component associations from automated text-mining of biomedical literature
Measurement: association by text-mining

Genes (11):
UTS2R PITX2 UTS2 NRG1 GPR162 ERBB4 SLC18A3 MARCHF7 THY1 BDNF ERBB2

Gene list: c bouton
Synaptic bouton found in spinal cord on the soma and proximal dendrites of motor neurons. (Gene Ontology, GO_1990024)
